Organism: Homo sapiens
Source: ChEA3 tissue library, retina
Content: genes co-expressed with the factor in samples of this tissue

Co-expressed genes (300):
ATP2B3, GPR12, KCNC1, SYT2, SCN4B, GRIN2C, TMEM74B, RAB37, CACNG2, NEFH, ARHGAP44, LANCL3, SYN1, PPP2R2C, CLEC2L, KCNC2, LGI3, VSNL1, HS6ST3, AKAIN1, TTC39A, SPTSSB, VAMP1, HAPLN4, SV2C,
SCN1B, SPTBN4, HIPK4, CPLX1, GRIN1, ANKRD24, CEND1, STX1B, EPN3, TBR1, SCRT1, PVALB, PTH1R, CTXN2, RP11-554D14.4, ZBTB7C, SYN3, CNTNAP5, PCP4L1, INPP5J, SLC24A3, PRMT8, SULT4A1, ECE2, TUNAR,
RGS6, MYADML2, SPTB, ARHGDIG, SYNGR3, TRPM2, KCNJ9, SYN2, ACHE, NEFL, EPB41L1, SNX27, CHRNA2, VWC2, SLC4A3, REPS2, CX3CL1, CABP1, OPN4, MAP1A, SCN2B, CAMK2N2, GAPDHP36, BCAN, SLC45A1,
KRT16P2, SNCG, FAIM2, NEUROD2, GALNT9, HCN2, CCDC92, PHF24, MAPK8IP2, MAP7D2, RGS7BP, LYNX1, DMTN, ASPDH, SCN1A, PKLR, SPOCK2, PPP1R1C, NDRG4, MCF2, RAB3A, FGF12, KCNN2, KLHDC9, TMEM163,
SYT3, TMEM145, ATP13A2, GSG1L, DYNC1I1, CSDC2, DHRS11, ANK1, KCNT1, PALM3, PLCB1, ZMAT4, CHST8, RASGRP2, SSTR3, PNMA6A, GRIN2A, KCNA2, SLC24A2, GPR158, SPMIP7, MTATP6P1, NCDN, RP11-34H11.6, RP11-822E23.6,
LRRC14B, ATP6V1G2, VIPR1, NEBL, HS3ST1, RIMKLA, HS3ST2, TCEAL6, PHACTR3, SIAH3, PANX2, NIPAL3, EPDR1, DGCR5, CDR1, PCSK1N, HR, NRN1, ZDHHC19, APBA1, NR1D1, EPB41L3, TPPP3, KCNA1, ATP2B2,
C2CD2, KCNJ3, STXBP1, ANKRD34C, NTM, PRRT1, RASGRF1, GSTM5, PABPC1L2B, CALY, SNAP91, FABP3, BEAN1, RP11-554D14.5, RP11-730A19.9, CACNA1I, SNPH, NAT16, ACOT7, TTBK1, SLC6A1, MAPK8IP3, KRT16P6, CDH18, DLGAP1,
KIF5A, GNAO1, ANKRD34A, GRM4, DIRAS1, KIF25, TPPP, MTND1P23, SLC8A3, GABRG2, PER2, RCAN2, TOM1L2, AGTR2, USP17L17, MRGPRE, CRTC1, PCBP3, MTND2P28, GALNT17, GRID1, KRT40, PTPRN, C4orf50, U2AF1L4,
LILRA4, CFAP65, VDAC1, RP5-1121H13.1, PDE4A, SNCB, MT-ATP8, ENTPD3, CYP2A13, UST, PRKN, DPP6, RP11-265D19.7, CYGB, SRCIN1, TTC9B, RAB4B, WIPF3, RP11-777B9.5, MYOM2, CLEC3B, SMIM45, NCOR1P3, SUPT20HL1, SATL1,
INSYN1, OR2L13, CLIP3, PCP4, RNF157, MAPDA, OR7E47P, RESP18, PPP1R12C, FAM222B, SYCE3, ADCY8, KNDC1, KRT16P5, PCYOX1L, RP11-548K12.3, C20orf202, TRAJ22, SUSD4, TOX4, OR7E11P, RP11-481A20.10, HSPA12A, KCNG4, YWHAH,
B3GAT1, CNNM1, SH3GL2, TRBV5-8, IQSEC3, STK35, SOX18, GOLGA2P1, GGT4P, RBFOX1, USP17L27, USP17L28, USP17L29, USP17L30, ZNF804B, RP11-364B6.2, COX14, RAP1GAP, ZBTB7A, VAMP2, KCNK9, LL0XNC01-16G2.1, KNCN, HIRIP3, ABLIM2,
RP11-325O24.5, SYCE1L, VMA22, PIWIL1, OR4C3, TMEM61, PPP2R5B, NOS2P1, GOT1, C11orf96, FRS3, SCN8A, CTIF, ABI3, FAM90A28P, KLC1, MYT1L, SPMIP6, PRKAR1B, ZNF746, ADRB1, CD300LF, OSBPL2, DNM1, PHOSPHO1

Transcription factor: ASCL4 (achaete-scute family bHLH transcription factor 4)
